positive regulation of developmental process (GO:0051094)
Danio rerio, FishEnrichr library GO Biological Process 2018

Set type: genes annotated to a Gene Ontology biological process

Genes (19):
apela, cactin, caprin2, dlx1a, ghrh, gper1, jun, junba, junbb, jund, june, lhx1a, mffa, mffb, mief1, mst1, net1, pink1, tapt1b
